# circRNA_000543

Organism: Homo sapiens
Source: LncTarD

Positively regulated targets (1):
- PDGFRB (platelet derived growth factor receptor beta): Nasopharynx carcinoma, ceRNA(miR-9), epithelial to mesenchymal transition(+);cell metastasis(+); PMID 34781141
